Organism: Drosophila melanogaster
Source: FlyEnrichr library GO Biological Process GeneRIF Predicted zscore
Set type: genes predicted for the term from their co-expression with genes already linked to it

Genes (68):
AdamTS-A, apt, armi, bab2, bowl, CenG1A, chn, cic, cno, Crtc, CtBP, DAAM, DCP2, dlg1, dlp, drm, drpr, dsx, Duox, emc, erm, ewg, Fas2, Fcp1, fng,
fz2, g, glo, GluRIIB, Gmap, Hcs, hh, inaE, jvl, kel, Lgr4, magu, mahe, mirr, Nrg, Nup98-96, pain, pk, pon, Psi, ptc, pyd, pyr, qin, Rac2,
RanBPM, rgn, sano, sev, sick, so, SoYb, spn-E, sunn, Sxl, Tak1, ths, Tnks, Tre1, twz, vn, Wnt4, wrapper

Set: gonad morphogenesis (GO:0035262)
